Relations of Homo sapiens TMEM160 in curated interaction databases, through Pathway Commons

TMEM160 interacts with ADCK5 (BioGRID) [PMID 33961781]; ARHGEF16 (BioGRID) [PMID 33961781]; ASPH (IntAct/BioGRID) [PMID 28514442, 33961781]; AVPR2 (BioGRID) [PMID 33961781]; B3GAT3 (BioGRID) [PMID 33961781]; C3AR1 (IntAct/BioGRID) [PMID 28514442, 33961781]; CAMKV (BioGRID) [PMID 33961781]; CBL (BioGRID) [PMID 36470425]; CD274 (BioGRID) [PMID 26186194, 33961781]; CD44 (IntAct/BioGRID) [PMID 28514442, 33961781]; CD70 (BioGRID) [PMID 33961781]; CD96 (IntAct/BioGRID) [PMID 26186194, 28514442, 33961781]; CEP135 (IntAct/BioGRID) [PMID 26638075]; CHRM5 (BioGRID) [PMID 33961781]; CHST8 (BioGRID) [PMID 26186194, 33961781]; DCAF10 (BioGRID) [PMID 33961781]; DDRGK1 (BioGRID) [PMID 32807901]; EMP1 (IntAct/BioGRID) [PMID 32296183]; FFAR1 (BioGRID) [PMID 33961781]; GABARAP (IntAct) [PMID 20562859]; GABARAPL1 (IntAct/BioGRID) [PMID 20562859]; GABARAPL2 (IntAct/BioGRID) [PMID 20562859]; GADD45GIP1 (BioGRID) [PMID 33961781]; GLIPR1L2 (BioGRID) [PMID 33961781]; GYPA (BioGRID) [PMID 33961781].
TMEM160 interacts with HLA-DPB1 (BioGRID) [PMID 33961781]; IGSF8 (BioGRID) [PMID 26186194, 33961781]; IL17B (BioGRID) [PMID 33961781]; KBTBD7 (IntAct/BioGRID) [PMID 20562859, 28514442, 33961781]; KCNMB2 (BioGRID) [PMID 33961781]; KEAP1 (IntAct/BioGRID) [PMID 19615732]; KLHL34 (BioGRID) [PMID 33961781]; LGALS3 (BioGRID) [PMID 33961781]; LPAR2 (BioGRID) [PMID 33961781]; LRRC17 (BioGRID) [PMID 33961781]; MAP1LC3A (IntAct/BioGRID) [PMID 20562859]; MAP1LC3B (IntAct/BioGRID) [PMID 20562859]; MFN2 (BioGRID) [PMID 32877691]; MGAT4B (BioGRID) [PMID 33961781]; MIOX (BioGRID) [PMID 33961781]; MTMR4 (IntAct/BioGRID) [PMID 27880917]; NBR1 (BioGRID) [PMID 33545068]; ODF2 (IntAct) [PMID 35709258]; P2RY2 (BioGRID) [PMID 33961781]; PCDH9 (BioGRID) [PMID 33961781]; PIAS4 (BioGRID) [PMID 33961781]; PNPLA1 (BioGRID) [PMID 26186194, 33961781]; PRKCI (IntAct/BioGRID) [PMID 31980649]; PRKCZ (BioGRID) [PMID 33961781]; PTCH1 (BioGRID) [PMID 26186194, 33961781].
TMEM160 interacts with R3HDM2 (BioGRID) [PMID 29395067]; REEP5 (BioGRID) [PMID 33961781]; RNF123 (BioGRID) [PMID 29676528]; S1PR1 (BioGRID) [PMID 33961781]; S1PR4 (BioGRID) [PMID 33961781]; SCCPDH (IntAct/BioGRID) [PMID 26186194, 28514442, 33961781]; SLC16A13 (IntAct/BioGRID) [PMID 32296183]; SPOP (BioGRID) [PMID 32905556]; SQSTM1 (IntAct/BioGRID) [PMID 20562859, 33545068]; TNFSF18 (BioGRID) [PMID 33961781]; TSSK6 (BioGRID) [PMID 33961781]; TXNDC11 (BioGRID) [PMID 33961781]; UBC (BioGRID) [PMID 23314748]; VIRMA (BioGRID) [PMID 29395067]; VSIG1 (IntAct/BioGRID) [PMID 28514442, 33961781]; VWCE (IntAct/BioGRID) [PMID 28514442, 33961781]; WDR90 (BioGRID) [PMID 33961781]; WLS (IntAct) [PMID 28734904, 31286866].